beta-ureidopropionase deficiency pathway
Rattus norvegicus, Rat Genome Database Pathway Ontology annotations

A rare, autosomal recessive inborn metabolic disease caused by alterations in pyrimidine metabolic pathway.

Identifier: PW:0001603
Parent terms: is a brain disease pathway; is a inborn error of metabolism pathway; is a movement disorder pathway
Evidence codes: ISO sequence orthology

Genes annotated directly: ISO from SMPDB (24):
Ak3 Cad Cant1 Cda Cmpk2 Ctps1 Dctd Dhodh Dpyd Dpys Dut Gda Itpa Nme6 Nt5c2 Rrm2 Rrm2b Tk1 Tymp Tyms Uckl1 Umps Upb1 Upp2
